Organism: Drosophila melanogaster
Source: FlyBase phenotype annotations (phenotypic class, or the anatomical structure affected)

Genes whose perturbation gives this phenotype (2):
- Dr (Drop): Dr<Δ68> (embryonic stage 15) PMID:16929521
- gcm (glial cells missing): gcm<ΔP1> (somatic clone) PMID:19091965

Further genes annotated to more specific terms (15):
- Bsg (Basigin)
- drpr (draper)
- htl (heartless)
- jing (jing)
- mir-31a (mir-31a stem loop)
- not (non-stop)
- pros (prospero)
- pyr (pyramus)
- S (Star)
- Sdc (Syndecan)
- spi (spitz)
- stumps (stumps)
- ths (thisbe)
- tin (tinman)
- Tre1 (Trapped in endoderm 1)

Phenotype: neuropil glial cell
Glial cell of the CNS that is associated with neuropil compartments, including synaptic and tract neuropil (Hartenstein, 2011; Omoto et al., 2015; Kremer et al., 2017). These cells have their cell bodies located in the neuropil glial sheath, between the neuropil and the cell body rind, and many of them extend processes into the neuropil (Hartenstein, 2011; Omoto et al., 2015). Two subtypes have been identified, the reticular (astrocyte-like) and ensheathing glia (Hartenstein, 2011; Omoto et al., 2015), which both function in ionic and neurotransmitter homeostasis (Kremer et al., 2017).
Identifier: FBbt:00001303
Synonyms: neuropil associated CNS glial cell; neuropil associated glial cell; neuropil-associated CNS glial cell; neuropil-associated glial cell; neuropile glial cell
Parent terms: is a CNS glial cell
Child terms with annotated genes: epithelial glial cell (2); ensheathing glial cell (5); larval neuropil glial cell (6); nerve root glial cell (2); adult neuropil glial cell (3); astrocyte-like glial cell (8)
